Organism: Homo sapiens
Source: Harmonizome dataset DISEASES Text-mining Gene-Disease Association Evidence Scores
Set type: disease
Association: gene-disease associations from automated text-mining of biomedical literature
Measurement: association by text-mining

Genes (160):
BGLAP, BMP2, ALPG, ALPP, ALPL, F5, RUNX2, TNFRSF11B, PROS1, ZNF28, ZNF461, TNFSF11, CYP2C8, PTH, GBA1, CYP27C1, EGFL6, PLG, SERPINE1, F2, MTHFR, COL2A1, VEGFA, ZNF71, DLK2,
SCAND1, BMP7, CHST2, GPR26, SOST, CBY3, EGFL8, FDPS, PLAT, CALCA, RBMS3, AMIGO2, PPARG, ABCB1, PRR20C, PRR20E, SERPINC1, CCL18, ACP3, PRR20A, P3H2, DNTT, PLAC8, WNT3A, DKK1,
CTSK, SP7, CD4, SMAD7, CYP3A4, NARF, COL1A1, MSX1, TPRG1L, ASRGL1, FAM120A, VWF, SON, LRP5, F3, F8, CHIT1, HBD, MYDGF, PON1, MATR3, ACP5, ERCC8, CTDP1, PGRMC1,
SIK1, FBL, IL33, ANXA2, CCDC34, TLR4, HBB, NELL1, ESR1, HBA2, TBX1, APOB, GP9, DPYS, VEGFC, FBLL1, IL17A, CHRNB1, SLC1A7, SREBF2, NOS3, NCOA2, NPPC, HBG2, HBA1,
A1BG, BMP4, HIF1A, IL31RA, CASP3, CHRND, C4B, EGFL7, EPHB1, PRKCD, PDGFB, FGF2, ANXA5, DCSTAMP, DSG1, METTL13, SERPINB3, ACAN, NFKB2, WNT3, CCL5, APOA1, ANXA6, MMD, SATB2,
CHRNE, HYOU1, SERPINF2, CRP, CD34, MMP8, WDFY2, CALCOCO2, ULK1, IL1B, DLX5, CNR2, MYD88, ACP1, POSTN, VDR, ZFPM1, SIX2, FGF7, RAP1A, COMP, WNT10B, NBL1, CCL4, CYP2C9,
TCIRG1, FHL1, SCG2, IL23R, EPHB3, SEPTIN4, CR1, RNF112, WDR11, CYP2C19

Gene set: osteonecrosis
Death of a bone or part of a bone, either atraumatic or posttraumatic. (Experimental Factor Ontology, EFO_0004259)
